Organism: Homo sapiens
Source: Enrichr library Reactome 2022
Set type: genes taking part in a curated pathway
Resource: https://reactome.org/download-data

Genes (149):
ABR ARAP1 ARAP2 ARAP3 ARFGAP2 ARFGAP3 ARHGAP1 ARHGAP10 ARHGAP11B ARHGAP17 ARHGAP20 ARHGAP21 ARHGAP22 ARHGAP24 ARHGAP26 ARHGAP27 ARHGAP29 ARHGAP30 ARHGAP31 ARHGAP32 ARHGAP33 ARHGAP35 ARHGAP39 ARHGAP4 ARHGAP40
ARHGAP42 ARHGAP44 ARHGAP45 ARHGAP5 ARHGAP9 ARHGDIA ARHGDIB ARHGDIG ARHGEF10 ARHGEF11 ARHGEF12 ARHGEF15 ARHGEF16 ARHGEF19 ARHGEF25 ARHGEF26 ARHGEF4 ARHGEF5 ARHGEF6 ARHGEF7 ARHGEF9 BAIAP2 BUB1B-PAK6 CAV1 CDC42
CDC42BPA CDC42BPB CDC42EP1 CDC42EP2 CDC42EP3 CDC42EP4 CDC42EP5 CDC42SE2 CPNE8 DAAM1 DEF6 DEPDC1B DIAPH3 DLC1 DNMBP DOCK10 DOCK11 DOCK6 DOCK7 DOCK8 DOCK9 ECT2 EGR2 FAM13B FARP1
FGD1 FGD4 FMNL1 FMNL2 FMNL3 FNBP1 FNBP1L GIT1 GIT2 GMIP GNA13 GOLGA8R IQGAP1 IQGAP2 IQGAP3 ITSN1 JUP KCTD3 KTN1 LAMTOR1 LBR MAP3K11 MCF2 MCF2L MYO9B
NGEF OPHN1 PAK4 PARD6A PIK3R1 PIK3R2 PKN1 PKN2 PLEKHG1 PLEKHG2 PLEKHG3 PLEKHG4 PLEKHG4B PREX1 PREX2 PRKCSH RAB7A RACGAP1 RASGRF2 REPS1 SCRIB SH3PXD2A SHKBP1 SNAP23 SPATA13
SRGAP1 SRGAP2 STARD13 STARD8 STEAP3 STOM SYDE1 TAGAP TFRC TIAM1 TMPO TRIO VAMP3 VANGL1 VAV2 VAV3 WAS WASL WDR81 WDR91 WIPF1 WIPF2 WIPF3 YKT6

Gene list: CDC42 GTPase Cycle R-HSA-9013148
